positive regulation of triglyceride biosynthetic process (GO:0010867)
Mus musculus, miEAA, GO Annotations indirect mature

microRNAs (26):
mmu-miR-3082-5p, mmu-miR-26a-5p, mmu-miR-124-3p, mmu-miR-155-5p, mmu-miR-1941-5p, mmu-miR-301b-3p, mmu-miR-345-3p, mmu-miR-703, mmu-miR-3090-3p, mmu-miR-3089-5p, mmu-miR-223-3p, mmu-miR-804, mmu-miR-466f-3p, mmu-miR-17-5p, mmu-miR-15a-5p, mmu-miR-210-3p, mmu-miR-1195, mmu-miR-410-3p, mmu-miR-19b-3p, mmu-miR-344d-3p, mmu-miR-324-3p, mmu-miR-344e-3p, mmu-miR-362-5p, mmu-miR-706, mmu-miR-34b-5p,
mmu-miR-665-3p
